# cell division site

Organism: Homo sapiens
Source: Gene Ontology annotations
Aspect: cellular component
Evidence codes: IBA biological aspect of ancestor; IEA electronic annotation

The eventual plane of cell division (also known as cell cleavage or cytokinesis) in a dividing cell. In Eukaryotes, the cleavage apparatus, composed of septin structures and the actomyosin contractile ring, forms along this plane, and the mitotic, or meiotic, spindle is aligned perpendicular to the division plane. In bacteria, the cell division site is generally located at mid-cell and is the site at which the cytoskeletal structure, the Z-ring, assembles.

Genes annotated directly (1):
- GTF2B (general transcription factor IIB): is active in, IEA

Genes annotated directly: is active in, IBA (15):
- SEPTIN1 (septin 1)
- SEPTIN6 (septin 6)
- SEPTIN4 (septin 4)
- SEPTIN5 (septin 5)
- FRYL (FRY like transcription coactivator)
- SEPTIN9 (septin 9)
- SEPTIN3 (septin 3)
- FRY (FRY microtubule binding protein)
- SEPTIN2 (septin 2)
- SEPTIN14 (septin 14)
- SEPTIN10 (septin 10)
- SEPTIN8 (septin 8)
- SEPTIN11 (septin 11)
- SEPTIN7 (septin 7)
- SEPTIN12 (septin 12)

Further genes annotated to more specific terms (54):
RACGAP1, DIAPH3, ARF6, RALA, ICAM2, RAB11FIP4, RDX, PKN2, DCTN3, PLCD3, CEP55, HMCN2, PITPNM1, ANLN, OR2A4, PSD2, RHOA, MYLK, PPP1CC, PSD, HMCN1, ITGB1, PLK4, SSH1, LIMA1,
ARHGAP19, SPIRE2, MYH9, ECT2, PLEKHG6, PSTPIP1, SPIRE1, MAEA, NDE1, EXOC7, MYH10, WDR73, RHOC, FSD1, RHOB, RAB11FIP3, ANKRD45, ZFYVE19, PKN1, RAB21, RTKN, STAMBP, RAB11A, NF2, SVIL,
MASTL, PDXP, HTR3A, MEN1

Identifier: GO:0032153
Synonyms: cell division plane
Parent terms: is a cellular anatomical structure
Child terms with annotated genes: actomyosin contractile ring (4); cleavage furrow (54); equatorial cell cortex (1)
